Organism: Homo sapiens
Source: Harmonizome dataset Pathway Commons Protein-Protein Interactions
Set type: interacting protein
Association: protein-protein associations from low-throughput or high-throughput protein-protein interaction data
Measurement: association by data aggregation

Genes (194):
ABRAXAS1, ABRAXAS2, ALB, ALMS1, AMER1, AMOTL1, AMOTL2, ANAPC1, ANAPC5, AP3M1, APC, ATG2A, ATG2B, ATP5MK, ATP5PO, AURKA, BABAM1, BABAM2, BAG2, BARD1, BRCC3, CACYBP, CAPZA1, CAPZB, CASK,
CCDC77, CCDC88C, CCNA2, CDK1, CEP192, CEP295, CEP72, CEP85, CEP89, CHEK1, CIAO2B, CIRBP, CLPB, CNTROB, COPS2, CPNE1, CTNNB1, CUL3, DDX39A, DLG5, DNAJA1, DNAJA2, DNAJB1, DPY30, DSG1,
EIF3I, EME1, ENTR1, ERC1, ERP44, F7, FAM234B, FBXO25, FLNA, FLNC, FRMD5, FXR2, GAK, GALK1, GLA, GNAI3, GPHN, GYG1, HRNR, HSF2, HSPA1B, HSPA4, HSPA8, HSPBP1, IQGAP2,
KBTBD7, KRT31, KRT33B, KRT35, KRT36, KRT8, KRT85, LATS2, LIN7C, LLGL1, LLGL2, LRRK1, LRRK2, LZTS2, MAD1L1, MAD2L1, MAP3K1, MAP3K3, MAX, MIA3, MLF2, MMS19, MOG, MPDZ, MPHOSPH9,
MUS81, MYCBP, NAE1, NDUFAF3, NINL, NMD3, NOP53, NOTCH1, NOTCH2, NPEPPS, NRCAM, NRDC, NUDC, NUP155, NUP160, OAT, OFD1, OTUD4, PALS1, PARD3, PARD6B, PARD6G, PATJ, PCM1, PFAS,
PHB1, PHB2, PHLDB2, PKP4, PLK1, PPFIA1, PPFIBP1, PRKAR1A, PRKCI, PRKCZ, PRKN, PSMD2, PTGES3, RAB1A, RAB5C, RAD18, RAN, RASAL2, RCN2, RFC4, RPS17, SEC16A, SEC61B, SEH1L, SIPA1L1,
SIPA1L3, SLC25A1, SLC25A12, SLC25A13, SLC25A22, SLX1B, SLX4, SMN2, SNCA, SOX2, SPTLC2, SQSTM1, SRPX, SSU72, STIP1, STUB1, STXBP4, SUGT1, SUPT5H, TANC2, TCHP, TERF2, TERF2IP, THNSL1, TIMM13,
TIPRL, TNRC6B, TRIM27, TRIM37, TRMT61A, TTC4, TUBA1A, TUBA1C, UBA3, UBC, UIMC1, USP54, VARS1, WDR45, WDR48, YWHAB, YWHAG, YWHAH, YWHAQ

Set: BAG5
BCL2-associated athanogene 5. The protein encoded by this gene is a member of the BAG1-related protein family. BAG1 is an anti-apoptotic protein that functions through interactions with a variety of cell apoptosis and growth related proteins including BCL-2, Raf-protein kinase, steroid hormone receptors, growth factor receptors and members of the heat shock protein 70 kDa family. This protein contains a BAG domain near the C-terminus, which could bind and inhibit the chaperone activity of Hsc70/Hsp70. Three transcript variants encoding two different isoforms have been found for this gene. [provided by RefSeq, Jul 2008] (NCBI Entrez Gene Database, 9529)
Link: http://www.ncbi.nlm.nih.gov/gene/9529
